# KYSE180

Organism: Homo sapiens
Source: Harmonizome dataset DepMap CRISPR Gene Dependency
Set type: cell line
Association: gene-cell line associations by sensitivity of cell line to gene knockdown
Measurement: relative cell proliferation

Esophageal Squamous Cell Carcinoma cell line (Cancer Dependency Map)

Genes (222):
METAP1D, EME1, YBEY, XPNPEP3, MKRN2, FASTKD4, TMEM53, FIG4, STOML2, F11R, TP53I11, HTRA2, SHISAL2A, PEX11B, ZNF394, HECTD3, TAPT1, SUCO, KCNK4, FASTKD1, HMBS, SHLD1, GTPBP10, DNAJC22, ERBB3,
ATP6V1G2, RMND1, COQ8B, CEP44, NCBP3, NME6, MUS81, MCAT, UQCC2, GTPBP8, HIC1, FBXL18, COX14, CFAP57, COMTD1, DNAL4, CIMAP2, HDAC1, CCDC88B, HAX1, CLPB, COQ6, OR4C3, USP14, RBFA,
HPDL, H3C3, XXYLT1, TNN, LPCAT4, PHF2, WDR4, COX8A, SLC16A1, TFB1M, REXO2, ST3GAL3, SCO1, SIRAL2, HCCS, EID1, MRM3, UQCC1, LYSET, CHDH, SLC1A7, COQ7, SLC27A3, CCDC51, MTIF3,
KCNQ4, MTAP, COX19, PCM1, PGLYRP3, FTO, TXN2, CD151, FASTKD5, PET117, DCPS, CAPRIN1, NALF2, CDK8, CFAP92, PGLS, FOXRED1, TP63, TRAM1L1, GJD2, SLC30A9, NDUFA5, PCNT, RASL12, TOMM70,
SLC35A3, XRCC4, COQ9, PARL, GRSF1, TIMM17A, ASCC2, RIF1, COX16, UQCC3, ZC3H4, PLCB2, STARD9, SLX4, MRPL2, ZNF263, TRMT10A, PPOX, DIDO1, ANKRD34A, COA3, NOA1, GJA3, CORT, C1QTNF4,
YME1L1, MRPS18C, KCNJ4, PCDHA6, SPR, SLC22A11, PDSS1, COA6, FAM222A, SNRPA, PITRM1, GTF3C6, ATP5PO, PPIH, MRPL30, NYAP1, KLF17, SCGB1D1, KIF27, TIMM8A, NXT2, ZNF236, CREG1, HSPA14, GUCA2B,
IBA57, NARS2, CNP, TRMT6, CSNK1D, GATB, ERBB2, QSOX1, PDE12, PYURF, ACACA, NINJ1, MRPS33, CFAP410, PARN, TMEM242, MRM2, HIVEP3, PIGB, KATNA1, GUCY2F, MTFMT, TMEFF2, G6PD, NDUFS3,
RCSD1, TTC24, MRPL22, CPNE2, PLA2G3, FIS1, OCIAD1, CH25H, CSPG4, MS4A15, HNRNPA2B1, MRPL44, SLIRP, RPUSD3, CPOX, MIPEP, COQ5, ZNF225, LIG3, TRIT1, SLC22A7, NDUFA3, PCMTD1, IGFBP6, MRPS17,
SCN1B, SAP25, C1D, TUFM, AMIGO3, MRPL48, POLG, SMARCD1, SPACDR, NAA40, SLC35B2, OR4D10, MTG1, CMC1, HECTD1, SHLD2, IMMT, ZNF648, MTRF1L, NDUFA1, NDUFA10, NUBPL

Link: https://depmap.org/portal/cell_line/ACH-000693
